# normal site-specific DNA replication termination at RTS1 barrier

Organism: Schizosaccharomyces pombe
Source: PomBase single-locus phenotype annotations

A cellular process phenotype observed in the vegetative growth phase of the life cycle in which site-specific DNA replication termination at the RTS1 barrier in the mating type region is normal (i.e. indistinguishable from wild type).

Genes whose perturbation gives this phenotype (1):
- srs2 (UvrD subfamily ATP-dependent DNA helicase): srs2delta (deletion, gel electrophoresis) PMID:19416828

Identifier: FYPO:0005354
Synonyms: normal site-specific DNA replication termination at RTS1 barrier during vegetative growth
Parent terms: is a normal cellular process during vegetative growth
